ZNF679 (zinc finger protein 679)
Homo sapiens, ChEA3, GTEx co-expression library

Content: the 300 genes whose expression follows the factor's most closely across GTEx samples

Co-expressed genes (300):
ZNF479 LINC00454 LINC00906 OR2H1 SPATA31D1 LINC00293 FAM217A LINC01471 LINC01095 SPATA31D3 LINC01609 CTAGE1 MEX3B CCER1 CFAP144P1 FAM47B LINC01525 ZNF32-AS3 FNDC11 LRRC74A FBXO24 TTTY12 LINC01744 PACRG-AS2 NUTM1
SPATA31A1 CCDC87 FAM221B CIBAR1P2 TEX50 LINC01858 LYZL4 ACRV1 CCDC54 CCDC116 CSMD2-AS1 MEX3C PHF7 SPATA19 EFCAB6 CCDC158 ERICH6 SMKR1 LINC00658 KDM4D C2orf78 KLHL10 DDI1 SPACA1 CPA5
SPATA31F1 DDX20 SPPL2C DEUP1 CHCT1 SLFNL1 LINC01491 CALR3 BTG4 DSCR9 PFN4 EXD1 SPACA7 MAEL SPACA4 ACTL7B PAPOLB ZPBP2 NT5C1B CCDC185 TTC21A HSF5 FAM47C SOX30 LEF1-AS1
KIF2B MROH2B PRSS54 ZFAND4 TRIM36 CABYR HSF2BP SPATA32 AGBL5 ADAM29 C16orf90 RNF148 RNF133 RGS22 GTSF1 SPATA31G1 FANCD2OS ROPN1 WDR87 H1-7 TTLL13 ERICH2 TBC1D28 ZNF723 MARCHF10
LINC00642 ACRBP SRRM5 SCP2D1 FAM186B TMEM239 SPATA31F3 PPM1G DSCR8 CLPB ODF2 IRGC DRICH1 LINC01859 NUP210L AKAP3 DDX4 PHACTR2-AS1 BOD1L2 GARIN1B TULP2 HDGFL1 PWRN2 YBX2 LINC00442
CFAP97D1 C9orf43 LEMD1 VRK3 LCA5L CCDC196 TEX55 MLF1 GABRG3-AS1 C16orf96 DDX53 ISG20L2 TSGA10 GARIN5B RFPL3S TBATA TMCO2 UBL4B RNF17 PRMT5-AS1 ACTRT3 CCT8L2 SMG7-AS1 HORMAD2 TTLL10
LYZL2 RGSL1 TXNDC2 DNAH8 PCSK4 AKAP4 TCP11 SPDYA ZPBP PDCL2 GAPDHS TEX56P BRDT ZC3H11D GARIN5A RBMXL2 MOV10L1 LINC02901 SPATA31H1 DAB1-AS1 KCTD19 CATSPERT AXDND1 FKBP6 SPACA3
TTC29 LINC00347 GGA1 TSSK1B IZUMO2 SUN3 IQUB LINC02241 MISFA PGK2 LINC01304 DNAJB8-AS1 TEX35 FAM187B SLC9B1 C12orf42 LINC01206 SPMAP2 ROPN1B UBQLN3 TMCO5A IRAG1-AS1 BPIFA3 LRRC27 DNAJC5G
CCDC188 RGPD4-DT CCDC182 RNASE11 SPATA3-AS1 CFAP184 SHCBP1L TCAM1P DYNLRB2 LINC01584 SUN5 OAZ3 TSACC SORCS3-AS1 FAM230I MIR663AHG OSBPL10-AS1 LINC01191 CEP295NL SPINK2 DNAAF8 MAP3K14-AS1 TPPP2 RGPD3 RNF32
GOLGA2P9 HMGB4 LINC02359 PDHA2 SPATA42 TEX46 ZNRF4 LIN28A ACTRT2 LINC00616 SAXO1 SPATA4 MEIOC TEX38 ZNF541 DRC5 LRRC36 DRC10 PROCA1 MARCHF11 SPATA22 LINC03156 PRKACG CDIPTOSP STK31
LRRC18 SPZ1 C10orf62 IQCF2 ADAM30 CCDC157 CCNYL2 SPATA31D5P IHO1 CCDC136 CCDC27 SYCE3 LINC00927 DNAJB8 IQCF3 TMEM210 DRC7 TSGA13 PIH1D2 DNAJC5B LINC01815 SMIM2 LRRC37A11P GK2 EQTN
IGSF11-AS1 SPATA33 C20orf141 AKR1E2 C1orf56 TMEM225B VWA3B ASZ1 SSMEM1 LINC00687 TEKT3 ACR CIMIP4 LINC01723 REC114 SAXO5 PLCE1-AS2 LINC01729 LRRIQ3 PHKG2 RSPH6A PCYT2 WDR62 SPA17 CCDC83
